# NR3C2 (nuclear receptor subfamily 3 group C member 2)

Organism: Homo sapiens
Source: ChIP-Atlas target genes
Method: ChIP-seq peaks within 5 kb of the transcription start site, averaged over public experiments; at most 1,000 genes are listed

Genes ranked by mean peak score (44):
- MTRNR2L1 (MT-RNR2 like 1 (pseudogene))
- C1orf198 (chromosome 1 open reading frame 198)
- NGB (neuroglobin)
- MTRNR2L8 (MT-RNR2 like 8 (pseudogene))
- RGPD2 (RANBP2 like and GRIP domain containing 2)
- RGPD1 (RANBP2 like and GRIP domain containing 1)
- MTRNR2L2 (MT-RNR2 like 2 (pseudogene))
- MSH3 (mutS homolog 3)
- DHFR (dihydrofolate reductase)
- SCGB1C2 (secretoglobin family 1C member 2)
- MAMDC2 (MAM domain containing 2)
- SCGB1C1 (secretoglobin family 1C member 1)
- CIMAP1A (ciliary microtubule associated protein 1A)
- RABL2A (RAB, member of RAS oncogene family like 2A)
- LCN2 (lipocalin 2)
- ZNF195 (zinc finger protein 195)
- EMILIN2 (elastin microfibril interfacer 2)
- WDR74 (WD repeat domain 74)
- DUX4 (double homeobox 4)
- FRG2 (FSHD region gene 2)
- COL23A1 (collagen type XXIII alpha 1 chain)
- SIRT4 (sirtuin 4)
- ISG15 (ISG15 ubiquitin like modifier)
- AGRN (agrin)
- RABL2B (RAB, member of RAS oncogene family like 2B)
- H4C3 (H4 clustered histone 3)
- H1-6 (H1.6 linker histone, cluster member)
- NTAQ1 (N-terminal glutamine amidase 1)
- H2BC21 (H2B clustered histone 21)
- H2AC21 (H2A clustered histone 21)
- H2AC20 (H2A clustered histone 20)
- ZBTB4 (zinc finger and BTB domain containing 4)
- SLC35G6 (solute carrier family 35 member G6)
- POLR2A (RNA polymerase II subunit A)
- TMEM107 (transmembrane protein 107)
- H4C15 (H4 clustered histone 15)
- H4C14 (H4 clustered histone 14)
- EIF4A1 (eukaryotic translation initiation factor 4A1)
- GADD45B (growth arrest and DNA damage inducible beta)
- SLC3A2 (solute carrier family 3 member 2)
- TM7SF2 (transmembrane 7 superfamily member 2)
- PABPC1 (poly(A) binding protein cytoplasmic 1)
- DUSP1 (dual specificity phosphatase 1)
- PER1 (period circadian regulator 1)
